Organism: Mus musculus
Source: miEAA, GO Annotations indirect mature

microRNAs (36):
- mmu-miR-10a-5p
- mmu-miR-10b-5p
- mmu-miR-124-3p
- mmu-miR-139-5p
- mmu-miR-146a-3p
- mmu-miR-146a-5p
- mmu-miR-146b-5p
- mmu-miR-149-5p
- mmu-miR-17-5p
- mmu-miR-181a-5p
- mmu-miR-1839-5p
- mmu-miR-1946a
- mmu-miR-223-3p
- mmu-miR-301b-3p
- mmu-miR-3065-5p
- mmu-miR-3079-3p
- mmu-miR-3082-5p
- mmu-miR-329-3p
- mmu-miR-339-5p
- mmu-miR-340-5p
- mmu-miR-344g-3p
- mmu-miR-34a-3p
- mmu-miR-34a-5p
- mmu-miR-34b-5p
- mmu-miR-34c-5p
- mmu-miR-362-3p
- mmu-miR-380-3p
- mmu-miR-425-5p
- mmu-miR-466i-3p
- mmu-miR-484
- mmu-miR-496a-3p
- mmu-miR-665-3p
- mmu-miR-706
- mmu-miR-758-3p
- mmu-miR-7b-5p
- mmu-miR-9-5p

microRNA set: negative regulation of catalytic activity (GO:0043086)
